Organism: Schizosaccharomyces pombe
Source: Gene Ontology annotations
Aspect: molecular function
Evidence codes: IDA direct assay

Genes annotated directly (3):
- mcm4: contributes to, IDA PMID:16829518
- mcm6: contributes to, IDA PMID:16829518
- mcm7 (DNA replication licensing factor Mcm7): contributes to, IDA PMID:16829518

GO term: 3'-5' DNA/RNA helicase activity
Unwinding of a DNA/RNA duplex in the 3' to 5' direction, driven by ATP hydrolysis.
Identifier: GO:0033679
Synonyms: 3' to 5' DNA/RNA helicase activity; ATP-dependent 3' to 5' DNA/RNA helicase activity; ATP-dependent 3'-5' DNA/RNA helicase activity
Parent terms: is a DNA/RNA helicase activity
